Organism: Mus musculus
Source: TFLink, small-scale evidence

Targets (19):
- Pou5f1 (POU domain, class 5, transcription factor 1): chromatin immunoprecipitation assay, inferred by curator [GTRD, TRRUST]; PMID 19056910, 20485553, 29087512, 27924024
- Sox2 (SRY (sex determining region Y)-box 2): inferred by curator [TRRUST]; PMID 19056910, 29087512
- Calm1 (calmodulin 1): chromatin immunoprecipitation assay, inferred by curator [GTRD, TRRUST]; PMID 27924024, 29087512, 23963727
- Sftpb (surfactant associated protein B): inferred by curator [TRRUST]; PMID 25079229, 29087512, 19906647
- Epb42 (erythrocyte membrane protein band 4.2): chromatin immunoprecipitation assay, inferred by curator [GTRD, TRRUST]; PMID 16800816, 29087512, 27924024
- Mitf (melanogenesis associated transcription factor): chromatin immunoprecipitation assay, inferred by curator [GTRD, TRRUST]; PMID 19288495, 29087512, 27924024
- Tbx5 (T-box 5): chromatin immunoprecipitation assay, inferred by curator [GTRD, TRRUST]; PMID 21304516, 29087512, 27924024
- Cdh1 (cadherin 1): inferred by curator [TRRUST]; PMID 15867346, 29087512
- Cdkn1a (cyclin dependent kinase inhibitor 1A): chromatin immunoprecipitation assay, inferred by curator [GTRD, TRRUST]; PMID 29087512, 22563078, 27924024
- Sall4 (spalt like transcription factor 4): chromatin immunoprecipitation assay, inferred by curator [GTRD, TRRUST]; PMID 19056910, 29087512, 27924024
- Sparc (secreted acidic cysteine rich glycoprotein): chromatin immunoprecipitation assay, inferred by curator [GTRD, TRRUST]; PMID 20687958, 29087512, 27924024
- Nanog (Nanog homeobox): chromatin immunoprecipitation assay, inferred by curator [GTRD, TRRUST]; PMID 19056910, 29087512, 27924024
- Adamts1 (ADAM metallopeptidase with thrombospondin type 1 motif 1): chromatin immunoprecipitation assay, inferred by curator [GTRD, TRRUST]; PMID 27924024, 29087512, 18267097
- Nfkbia (nuclear factor of kappa light polypeptide gene enhancer in B cells inhibitor, alpha): chromatin immunoprecipitation assay, inferred by curator [GTRD, TRRUST]; PMID 29087512, 27924024, 12361720
- Rest (RE1-silencing transcription factor): chromatin immunoprecipitation assay, inferred by curator [GTRD, TRRUST]; PMID 19056910, 29087512, 27924024
- Il4 (interleukin 4): chromatin immunoprecipitation assay, inferred by curator [GTRD, TRRUST]; PMID 25037220, 29087512, 27924024
- Cd44 (CD44 antigen): inferred by curator [TRRUST]; PMID 15867346, 29087512
- Hmox1 (heme oxygenase 1): chromatin immunoprecipitation assay, inferred by curator [GTRD, TRRUST]; PMID 17313370, 29087512, 27924024
- Myog (myogenin): chromatin immunoprecipitation assay, inferred by curator [GTRD, TRRUST]; PMID 29087512, 17194702, 27924024

Transcription factor: Smarca4 (SWI/SNF related, matrix associated, actin dependent regulator of chromatin, subfamily a, member 4)
